microRNA set: COL4A4
Species: Homo sapiens
Database: miEAA, miRTarBase mature

microRNAs (18):
hsa-miR-26b-5p, hsa-miR-150-5p, hsa-miR-548c-3p, hsa-miR-302d-5p, hsa-miR-4302, hsa-miR-4659a-3p, hsa-miR-302b-5p, hsa-miR-6817-3p, hsa-miR-7110-3p, hsa-miR-1257, hsa-miR-6875-3p, hsa-miR-130b-5p, hsa-miR-4659b-3p, hsa-miR-124-3p, hsa-miR-4778-3p, hsa-miR-4753-3p, hsa-miR-6873-3p, hsa-miR-216b-5p
